Set: anthropometric traits
Species: Homo sapiens
Database: Harmonizome dataset GAD Gene-Disease Associations
Description: Anthropometry is a measurement of the size, weight, and proportions of the human or other primate body. (Experimental Factor Ontology, EFO_0004302)
Set type: disease
Association: gene-disease associations curated from genetic association studies
Measurement: genetic association by data aggregation from genome-wide association and other genetic association studies

Genes (8):
- ZSCAN25 (zinc finger and SCAN domain containing 25)
- GRIA1 (glutamate ionotropic receptor AMPA type subunit 1)
- SGCD (sarcoglycan delta)
- IFI27L1 (interferon alpha inducible protein 27 like 1)
- PLIN1 (perilipin 1)
- MAX (MYC associated transcriptional regulator X)
- SEZ6L2 (seizure related 6 homolog like 2)
- CRIM1 (cysteine rich transmembrane BMP regulator 1)
